# Glucosylceramidases (GH30)

Organism: Drosophila melanogaster
Source: FlyBase gene groups

Members (3):
- CG33090 (uncharacterized protein)
- Gba1a (Glucocerebrosidase 1a)
- Gba1b (Glucocerebrosidase 1b)

Identifier: FBgg0000855
Parent terms: subgroup of O-glycosyl hydrolases (OGH)
